Organism: Gallus gallus
Source: Gene Ontology annotations
Aspect: molecular function
Evidence codes: IEA electronic annotation

Genes annotated directly (1):
- MTHFR: enables, IEA

GO term: methylenetetrahydrofolate reductase (NADPH) activity
Catalysis of the reaction: (6S)-5-methyl-5,6,7,8-tetrahydrofolate + NADP+ = (6R)-5,10-methylene-5,6,7,8-tetrahydrofolate + NADPH + H+.
Identifier: GO:0106313
Parent terms: is a methylenetetrahydrofolate reductase [NAD(P)H] activity
